Organism: Homo sapiens
Source: Gene Ontology annotations
Aspect: biological process
Evidence codes: IMP mutant phenotype

Genes annotated directly (1):
- IGF1 (insulin like growth factor 1): involved in, IMP PMID:24508636

GO term: positive regulation of trophectodermal cell proliferation
Any process that activates or increases the frequency, rate or extent of trophectodermal cell proliferation.
Identifier: GO:1904075
Synonyms: positive regulation of trophectoderm cell proliferation; up regulation of trophectoderm cell proliferation; up regulation of trophectodermal cell proliferation; up-regulation of trophectoderm cell proliferation; up-regulation of trophectodermal cell proliferation; upregulation of trophectoderm cell proliferation
Parent terms: is a positive regulation of cell population proliferation; is a regulation of trophectodermal cell proliferation
Regulates: positively regulates trophectodermal cell proliferation
